kidney cancer
Homo sapiens, Alliance of Genome Resources disease annotations

A urinary system cancer that is located in the kidney.

Identifier: DOID:263
Synonyms: cancer of kidney; cancer of the kidney; kidney cancers; malignant neoplasm of kidney except pelvis; malignant tumour of kidney; renal cancer
Parent terms: is a urinary system cancer; is a Kidney Neoplasms
Child terms with annotated genes: nephroblastoma (57); childhood kidney cancer (3); renal carcinoma (232)
Evidence codes: IEA electronic annotation; IEP expression pattern; IMP mutant phenotype

Associated genes (12):
- FGF9 (fibroblast growth factor 9): implicated, IMP PMID:26183774
- HRAS (HRas proto-oncogene, GTPase): implicated via orthology, IEA based on Ras85D (Dme)
- KRAS (KRas proto-oncogene, GTPase): implicated via orthology, IEA based on Ras85D (Dme)
- LATS1 (large tumor suppressor kinase 1): implicated via orthology, IEA based on wts (Dme)
- LATS2 (large tumor suppressor kinase 2): implicated via orthology, IEA based on wts (Dme)
- LLGL1 (LLGL scribble cell polarity complex component 1): implicated via orthology, IEA based on l(2)gl (Dme)
- LLGL2 (LLGL scribble cell polarity complex component 2): implicated via orthology, IEA based on l(2)gl (Dme)
- NRAS (NRAS proto-oncogene, GTPase): implicated via orthology, IEA based on Ras85D (Dme)
- POLE (DNA polymerase epsilon, catalytic subunit): implicated via orthology, IEA based on POL2 (Sce)
- PPARGC1A (PPARG coactivator 1 alpha): marker, IEP PMID:23150719
- SAV1 (salvador family WW domain containing protein 1): implicated via orthology, IEA based on sav (Dme)
- SCRIB (scribble planar cell polarity protein): implicated via orthology, IEA based on scrib (Dme)

Further genes annotated to more specific terms (260):
ABCB1, ABCG2, ACKR3, ADGRB1, AFP, AGER, AGTR1, AGTR2, AKT1, AKT3, ALOX12, AMACR, ANG, ANGPT1, ANXA1, ANXA2, ANXA2P2, APC, APOC3, ARNT, ATP5MC2, ATP5PB, ATP5PO, AURKA, BAD,
BAK1, BAX, BCL2, BCL2L1, BIK, BIRC2, BIRC3, BIRC5, BMI1, BMP4, BMP6, BMP7, BRCA2, BSG, BTG2, C4A, C4B, CA9, CAD, CASP3, CAV1, CCNB1, CCND1, CCND2, CCND3,
CCNE1, CD44, CD46, CDC14B, CDH1, CDK2, CDK4, CDK9, CDKN1B, CDKN2A, CDKN2B, COMT, CRP, CSF1R, CTLA4, CTNNA1, CTNNB1, CXCL12, CXCR1, CXCR2, CXCR4, CYP1A1, DDR1, DICER1, DIS3L2,
DLL4, EGFR, EGLN1, EGLN2, EGLN3, ENG, EP300, EPAS1, ERBB2, ERBB4, EZH2, F2, FAS, FGF2, FGFR1, FHIT, FLCN, FLT1, FN1, FOSL1, FOSL2, FRS2, FTO, FZD7, GATA1,
GATA2, GHRH, GPC3, GSR, GSTM1, GSTP1, GSTT1, H19, HAVCR1, HAVCR2, HIF1A, HLA-DRB1, HNF1A, HNF1B, HOXB13, IGF1R, IGF2R, IGFBP3, IGFBP7, IL1RN, IL2, IL4R, INSR, ISCU, JUN,
JUNB, JUND, JUP, KANK1, KAT8, KCNH1, KDM4C, KDM4D, KDM6A, KDM6B, KIT, KLK6, LEP, LETMD1, LIN28A, LNPEP, LTF, MANF, MAP2K1, MAP3K8, MAPK1, MCPH1, MET, MGP, MIR210,
MIR31, MLH1, MMP1, MMP12, MMP2, MMP3, MMP9, MOK, MSH2, MTHFR, MTOR, MUC1, MYC, NF2, NME1, NNMT, NR3C1, NRP1, OGG1, PAK1, PAK4, PAK6, PAX2, PAX6, PBRM1,
PCNA, PDCD1, PDGFB, PDGFRA, PDGFRB, PDPN, PFAS, PGF, PIK3R1, PLAU, PLD2, PMEPA1, PML, POU6F2, PPAT, PPBP, PRCC, PSMB9, PTEN, PTGS1, PTGS2, RASSF1, RB1, RELA, REST,
RNF139, SALL1, SERPINF1, SETD2, SFRP1, SIX1, SIX2, SKP2, SLC2A1, SLC49A4, SMAD2, SMAD4, SMARCB1, SMARCC1, SPARC, SPINK1, SRSF1, SRSF2, SRSF4, SRSF5, SRSF6, SRSF7, ST14, STAT1, STAT3,
SUZ12, TEK, TERC, TERT, TFE3, TFRC, TGFB1, THRA, THRB, TIMP1, TIMP2, TIMP3, TIMP4, TLR9, TNF, TNFRSF10A, TNFRSF1A, TNFRSF1B, TOP2A, TP53, TP73, TRIM28, TSC2, TXNIP, TYMP,
VEGFA, VEGFC, VHL, VHLL, VWF, WIF1, WNT11, WT1, XIAP, XRCC1
